Organism: Mus musculus
Source: Alliance of Genome Resources curated wild-type expression
Aspect: anatomical structure

Genes expressed here (152):
- A2m: (TS23, RNA in situ) PMID:21267068
- Abca9: (TS23, RNA in situ) PMID:21267068
- Abhd1: (TS23, RNA in situ) PMID:21267068
- Ackr3: (TS23, RNA in situ) PMID:21267068
- Adam12: (TS23, RNA in situ) PMID:21267068
- Adamts12: (TS23, RNA in situ) PMID:21267068
- Akap6: (TS23, RNA in situ) PMID:21267068
- Ambp: (TS21, immunohistochemistry) PMID:12204273
- Angptl2: (TS23, RNA in situ) PMID:21267068
- Angptl4: (TS23, RNA in situ) PMID:21267068
- Anpep: (TS23, RNA in situ) PMID:21267068
- Anxa3: (TS23, RNA in situ) PMID:21267068
- Anxa5: (TS23, RNA in situ) PMID:21267068
- Apod: (TS23, RNA in situ) PMID:21267068
- Arhgap11a: (TS23, RNA in situ) PMID:21267068
- Arhgap29 (Rho GTPase activating protein 29): (TS23, RNA in situ) PMID:21267068
- Arl4a: (TS23, RNA in situ) PMID:21267068
- Atp11a: (TS23, RNA in situ) PMID:21267068
- Axin2: (TS23, RNA in situ) PMID:21267068
- Bcl2l10: (TS23, RNA in situ) PMID:21267068
- Bmp4: (TS23, RNA in situ) PMID:21267068
- Brme1: (TS23, RNA in situ) PMID:21267068
- Ca13: (TS23, RNA in situ) PMID:21267068
- Cacng4: (TS23, RNA in situ) PMID:21267068
- Ccn2 (cellular communication network factor 2): (TS23, RNA in situ) PMID:21267068
- Ccn4: (TS23, RNA in situ) PMID:21267068
- Cd82: (TS23, RNA in situ) PMID:21267068
- Cfh: (TS23, RNA in situ) PMID:21267068
- Clcn2: (TS23, RNA in situ) PMID:21267068
- Cldn11: (TS23, RNA in situ) PMID:21267068
- Cmbl: (TS23, RNA in situ) PMID:21267068
- Col18a1: (TS23, RNA in situ) PMID:21267068
- Col3a1: (TS23, RNA in situ) PMID:21267068
- Col4a5: (TS23, RNA in situ) PMID:21267068
- Col4a6: (TS23, RNA in situ) PMID:21267068
- Col6a1 (collagen, type VI, alpha 1): (TS22, immunohistochemistry) PMID:8806434
- Col6a2: (TS22, immunohistochemistry) PMID:8806434
- Col6a3: (TS22, immunohistochemistry) PMID:8806434
- Colec12: (TS23, RNA in situ) PMID:21267068
- Cped1: (TS23, RNA in situ) PMID:21267068
- Cpt1a: (TS23, RNA in situ) PMID:21267068
- Crabp2: (TS23, RNA in situ) PMID:21267068
- Crispld1: (TS23, RNA in situ) PMID:21267068
- Cthrc1: (TS23, RNA in situ) PMID:21267068
- Cxadr: (TS23, RNA in situ) PMID:21267068
- Cxcl12 (C-X-C motif chemokine ligand 12): (TS23, RNA in situ) PMID:21267068
- Cxcl16: (TS23, RNA in situ) PMID:21267068
- Dach1: (TS23, RNA in situ) PMID:21267068
- Drc8: (TS23, RNA in situ) PMID:21267068
- Emp3: (TS23, RNA in situ) PMID:21267068
- Eogt: (TS23, RNA in situ) PMID:21267068
- Epb41l2: (TS23, RNA in situ) PMID:21267068
- Esyt1: (TS23, RNA in situ) PMID:21267068
- Exoc3l: (TS23, RNA in situ) PMID:21267068
- Fbln1: (TS23, RNA in situ) PMID:21267068
- Fbln2: (TS23, RNA in situ) PMID:21267068
- Fbxw24: (TS23, RNA in situ) PMID:21267068
- Fgfbp1: (TS23, RNA in situ) PMID:21267068
- Fmod: (TS23, RNA in situ) PMID:21267068
- Foxc1: (TS23, RNA in situ) PMID:21267068; (TS21, knock-in reporter) PMID:9635428
- Foxd1 (forkhead box D1): (TS23, RNA in situ) PMID:21267068
- Fras1: (TS22, immunohistochemistry) PMID:24101214
- Gbp9: (TS23, RNA in situ) PMID:21267068
- Gjb2: (TS23, RNA in situ) PMID:21267068; (TS28, knock-in reporter) PMID:14686892
- H1f10: (TS23, RNA in situ) PMID:21267068
- Hmgcs2: (TS23, RNA in situ) PMID:21267068
- Hmox1: (TS23, RNA in situ) PMID:21267068
- Igf2: (TS22, RNA in situ) PMID:16679559
- Islr: (TS23, RNA in situ) PMID:21267068
- Itga11: (TS23, RNA in situ) PMID:21267068
- Itgbl1: (TS23, RNA in situ) PMID:21267068
- Itih2 (inter-alpha trypsin inhibitor, heavy chain 2): (TS23, RNA in situ) PMID:21267068
- Itih5: (TS23, RNA in situ) PMID:21267068
- Jcad: (TS23, RNA in situ) PMID:21267068
- Kif1c: (TS23, RNA in situ) PMID:21267068
- Lama1: (TS23, RNA in situ) PMID:21267068
- Lamb1: (TS23, RNA in situ) PMID:21267068
- Lamc3: (TS23, RNA in situ) PMID:21267068
- Lepr (leptin receptor): (TS23, RNA in situ) PMID:21267068
- Lhfpl6: (TS23, RNA in situ) PMID:21267068
- Lum: (TS23, RNA in situ) PMID:21267068
- Lyve1 (lymphatic vessel endothelial hyaluronan receptor 1): (TS23, RNA in situ) PMID:21267068
- Matn2: (TS23, RNA in situ) PMID:21267068
- Mmrn1: (TS23, RNA in situ) PMID:21267068
- Mrc2: (TS23, RNA in situ) PMID:21267068
- Msx1: (TS21, RNA in situ) PMID:1358591
- Msx2: (TS21, RNA in situ) PMID:1358591
- Mtss2: (TS23, RNA in situ) PMID:21267068
- Ndrg1: (TS23, RNA in situ) PMID:21267068
- Nes: (TS23, RNA in situ) PMID:21267068
- Ngfr: (TS23, RNA in situ) PMID:21267068
- Nhlh1: (TS23, RNA in situ) PMID:21267068
- Nid1: (TS23, RNA in situ) PMID:21267068
- Ninj1: (TS23, RNA in situ) PMID:21267068
- Notch2 (notch 2): (TS23, RNA in situ) PMID:21267068
- Ntm (neurotrimin): (TS23, RNA in situ) PMID:21267068
- Odr4: (TS23, RNA in situ) PMID:21267068
- Osr1: (TS23, RNA in situ) PMID:21267068
- Parm1: (TS23, RNA in situ) PMID:21267068
- Pdgfra: (TS22, knock-in reporter) PMID:35876806
- Pf4: (TS23, RNA in situ) PMID:21267068
- Phlda1: (TS23, RNA in situ) PMID:21267068
- Pik3ip1: (TS23, RNA in situ) PMID:21267068
- Prcp: (TS23, RNA in situ) PMID:21267068
- Qki (quaking, KH domain containing RNA binding): (TS23, RNA in situ) PMID:21267068
- Rab13: (TS23, RNA in situ) PMID:21267068
- Rassf2: (TS23, RNA in situ) PMID:21267068
- Rcsd1: (TS23, RNA in situ) PMID:21267068
- Rhoj: (TS23, RNA in situ) PMID:21267068
- S100a10: (TS23, RNA in situ) PMID:21267068
- Sema6a: (TS23, RNA in situ) PMID:21267068
- Serpinf1: (TS23, RNA in situ) PMID:21267068
- Sh3pxd2a: (TS23, RNA in situ) PMID:21267068
- Sh3tc1: (TS23, RNA in situ) PMID:21267068
- Slc16a9: (TS23, RNA in situ) PMID:21267068
- Slc1a5: (TS23, RNA in situ) PMID:21267068
- Slc22a2: (TS23, RNA in situ) PMID:21267068
- Slc22a8: (TS23, RNA in situ) PMID:21267068
- Slc2a1: (TS23, RNA in situ) PMID:21267068
- Slc38a2: (TS23, RNA in situ) PMID:21267068
- Slc39a8: (TS23, RNA in situ) PMID:21267068
- Slc3a2: (TS23, RNA in situ) PMID:21267068
- Slc41a1: (TS23, RNA in situ) PMID:21267068
- Slc6a13: (TS23, RNA in situ) PMID:21267068
- Slc6a20b: (TS23, RNA in situ) PMID:21267068
- Slc6a6: (TS23, RNA in situ) PMID:21267068
- Slc6a9: (TS23, RNA in situ) PMID:21267068
- Slc7a1: (TS23, RNA in situ) PMID:21267068
- Slc7a11: (TS23, RNA in situ) PMID:21267068
- Slco1c1: (TS23, RNA in situ) PMID:21267068
- Smoc1: (TS23, RNA in situ) PMID:21267068
- Sned1: (TS23, RNA in situ) PMID:21267068
- Stra6: (TS23, RNA in situ) PMID:21267068
- Svil: (TS23, RNA in situ) PMID:21267068
- Tex15: (TS23, RNA in situ) PMID:21267068
- Tfpi: (TS23, RNA in situ) PMID:21267068
- Tfrc: (TS23, RNA in situ) PMID:21267068
- Tgfbr3: (TS23, RNA in situ) PMID:21267068
- Tgm2: (TS23, RNA in situ) PMID:21267068
- Thbd: (TS23, RNA in situ) PMID:21267068
- Tjp1: (TS23, RNA in situ) PMID:21267068
- Tmem132c: (TS23, RNA in situ) PMID:21267068
- Tnfrsf21 (tumor necrosis factor receptor superfamily, member 21): (TS23, RNA in situ) PMID:21267068
- Ttyh2: (TS23, RNA in situ) PMID:21267068
- Txnip: (TS23, RNA in situ) PMID:21267068
- Unc45a: (TS23, RNA in situ) PMID:21267068
- Usp22: (TS23, RNA in situ) PMID:21267068
- Vtn: (TS23, RNA in situ) PMID:21267068
- Wls: (TS21, RNA in situ) PMID:25209290; (TS26, knock-in reporter) PMID:25209290; 6 more
- Yap1: (TS27, immunohistochemistry) PMID:31586559; (TS21, immunohistochemistry) PMID:31586559; 3 more
- Zfp36l1: (TS23, RNA in situ) PMID:21267068
- Zic1: (TS23, RNA in situ) PMID:21267068

Further genes annotated to more specific terms (6):
Lamc1 Gpx7 Sparc Zfp354c Nppc Nrg1

Structure: hindbrain meninges
Identifier: EMAPA:17783
Parent terms: is a brain meninges; part of hindbrain
Child terms with annotated genes: hindbrain dura mater (3); hindbrain pia mater (6)
